Gene set: TG(24:0/20:3(5Z,8Z,11Z)/20:3n6)
Species: Homo sapiens
Database: Harmonizome dataset HMDB Metabolites of Enzymes
Link: http://www.hmdb.ca/metabolites/HMDB47305
Set type: metabolite
Association: protein-metabolite associations by manual literature curation
Measurement: association by literature curation

Genes (34):
- APOA1 (apolipoprotein A1)
- APOA4 (apolipoprotein A4)
- APOA5 (apolipoprotein A5)
- APOB (apolipoprotein B)
- APOC3 (apolipoprotein C3)
- APOE (apolipoprotein E)
- CD36 (CD36 molecule (CD36 blood group))
- CEL (carboxyl ester lipase)
- CES1 (carboxylesterase 1)
- CETP (cholesteryl ester transfer protein)
- CPT1A (carnitine palmitoyltransferase 1A)
- CPT1B (carnitine palmitoyltransferase 1B)
- CPT2 (carnitine palmitoyltransferase 2)
- DGAT1 (diacylglycerol O-acyltransferase 1)
- DGAT2 (diacylglycerol O-acyltransferase 2)
- LIPA (lipase A, lysosomal acid type)
- LIPC (lipase C, hepatic type)
- LIPE (lipase E, hormone sensitive type)
- LIPF (lipase F, gastric type)
- LIPG (lipase G, endothelial type)
- LPL (lipoprotein lipase)
- MGLL (monoglyceride lipase)
- MOGAT1 (monoacylglycerol O-acyltransferase 1)
- MOGAT2 (monoacylglycerol O-acyltransferase 2)
- MOGAT3 (monoacylglycerol O-acyltransferase 3)
- MTTP (microsomal triglyceride transfer protein)
- P4HB (prolyl 4-hydroxylase subunit beta)
- PLB1 (phospholipase B1)
- PNLIP (pancreatic lipase)
- PNLIPRP1 (pancreatic lipase related protein 1)
- PNLIPRP2 (pancreatic lipase related protein 2 (gene/pseudogene))
- PNPLA3 (patatin like domain 3, 1-acylglycerol-3-phosphate O-acyltransferase)
- PNPLA4 (patatin like domain 4, phospholipase and triacylglycerol lipase)
- SLC27A1 (solute carrier family 27 member 1)
